Organism: Homo sapiens
Source: DISEASES (Jensen lab), knowledge channel; confidence from 1 to 5

Genes annotated directly: confidence 5, MedlinePlus (10):
AFF2, ARX, DNMT3A, MECP2, PHF8, PQBP1, PRPS1, SLC9A6, SMS, UBE3B

Further genes annotated to more specific terms (5):
RAB18, RAB3GAP1, FGD1, TBC1D20, RAB3GAP2

Term: syndromic intellectual disability
An intellectual disability that is characterized by the presence of associated medical and behavioral sign and symptoms.
Identifier: DOID:0050888
Parent terms: is a intellectual disability
Child terms with annotated genes: syndromic X-linked intellectual disability (9); Kaufman oculocerebrofacial syndrome (1); Tatton-Brown-Rahman syndrome (1); Martsolf Syndrome (4)
